Organism: Schizosaccharomyces pombe
Source: Gene Ontology annotations
Aspect: molecular function
Evidence codes: EXP inferred from experiment; IBA biological aspect of ancestor; IDA direct assay; IEA electronic annotation

Genes annotated directly (2):
- hxk2 (hexokinase 2): enables, IDA PMID:8549830; EXP PMID:9790975; IBA; IEA
- hxk1 (hexokinase 1): enables, IDA PMID:8549830; IDA PMID:9790975; IBA; IEA

GO term: fructokinase activity
Catalysis of the reaction: ATP + D-fructose = ADP + D-fructose 6-phosphate.
Identifier: GO:0008865
Parent terms: is a hexokinase activity
